Transcription factor: TOPORS (TOP1 binding arginine/serine rich protein, E3 ubiquitin ligase)
Species: Homo sapiens
Database: ChEA3, ARCHS4 co-expression library
Content: the 300 genes whose expression follows the factor's most closely across public RNA-seq samples

Co-expressed genes (300):
LCAT, NTF6G, ZBTB11, CENPL, SRSF3, CPAP, ZNF492, BRWD1P1, CCDC186, MINK1, SDF4, H3-3B, NUCB1, GNB1, MGAT4B, BAG6, RAB1B, CAPNS1, ATN1, INPPL1, AKT1, CD81, MTF2, TLE5, BTBD2,
INF2, PRPF40A, PRKACA, HMGB1, BCLAF1, NELFB, SMC3, CENPB, GRINA, TBC1D9B, SBF1, APH1A, GANAB, TMEM259, PTPA, CHD1, RSRC2, DVL1, NFE2L1, PRKCSH, ZNF230, CORO1B, PRPF19, PLXNB2, SNRNP70,
ZC3H7B, U2AF2, UPF1, MORF4L1, KIF20B, P4HB, HELLS, ACADVL, MAP2K2, PKN1, CTDNEP1, PFKL, GIPC1, ANAPC2, TAOK2, CIC, CD151, BARD1, PRRC2A, TERF1, ATAD5, ZSCAN5B, DNAJC5, MOGS, GNB2,
GSK3A, TPRX1, CLSTN1, BRCA2, CALM3, AMD1, PPP1R12A, SCAF1, CDC42BPB, PRAMEF15, CAPN1, ARF3, CLUH, ATXN7L3, ARHGDIA, MEIOC, TRAF7, MED23, CHMP4B, SCRIB, DLGAP5, ARFGAP1, GDF9, PPP6R1, THUMPD1,
ZIM3, RO60, ZNF679, PIP5K1C, INTS1, MLLT1, DNAJA1, REPIN1, CLCN7, ZMIZ2, OBI1, INO80D, ATP1A1, CASP2, PLEKHM2, DNM2, DCUN1D1, RAB5C, LMF2, SYMPK, RB1CC1, DNAJB2, ZNF358, DAB2IP, CCDC59,
SREBF2, NCOR2, PPP1R9B, ESRRA, RIF1, NACC1, MAZ, BCL2L2, KRR1, H2AZ1, YKT6, ZNF215, CRIPTO, SZRD1, TPRX2, SINHCAF, ZNF735, CEP152, STAP1, HNRNPCL3, SH3GLB2, PHIP, GDI1, SCYL1, SRSF10,
ZDHHC8, NOMO2, CXADR, DNTTIP2, MIS18BP1, PRR12, L1TD1, DUXA, SRSF7, HAT1, TRIM59, ABHD17A, NDST1, ZNF865, AP1S1, ADAM15, MSH2, GIT1, ZNF512B, SRRM1, CEP170B, SKI, MLLT6, DCAF13, PRAMEF19,
USP44, ANKRD52, NUP35, VRK1, MXD4, ACAP3, MYO1C, SLC2A4RG, ZNF134, SLC4A2, WBP2, FBXL19, MTA1, RAB11B, NEURL4, ATP6V0C, SLC38A10, PCNX3, ZNF292, ENTPD6, ARID2, SASS6, EPN1, SLC27A4, LZTS2,
DPPA3, MPRIP, TOM1L2, ZNF281, ZNF451, FBRSL1, PRAMEF5, KDM5C, FASTK, EIF4E, HMGB1P8, PRAMEF9, TMEM214, ESCO2, KIF1C, NPLOC4, RPL23AP42, CLPTM1, PTGES2, PTPN23, RNF187, PIEZO1, TSNAX, VARS1, TMED9,
MARCHF7, PRAMEF6, THOC2, ZNF850, KDELR1, SEC61A1, LAMP1, SLC39A7, AGPAT3, IRAK1, DUS1L, MAP7D1, CSNK1D, ZFP42, CKAP2, MTPAP, PRAMEF4, RHOC, TRIM42, NAA15, USP5, DBF4, CCDC27, CNOT12, UBA1,
CWC22, SMG5, DYNLL2, TNPO2, TPD52L2, THRAP3, TSPAN9, ZNF286A, TRMT10C, SEPTIN9, ACTL8, MAPK1IP1L, ZNF644, PPDPF, PRRC2B, PITPNM1, BCAS2, OSER1, CIZ1, APP, CFL1, UBQLN4, SELENON, MMS22L, SRSF6,
RAB35, MEGF8, ABR, NAE1, DVL3, VEGFB, PLCG1, GAA, LASP1, PSMD3, GOLGA6L10, TNRC18, AKT1S1, LONP1, ZNF675, WDTC1, PNPLA6, CHRNB3, DDX10, ZER1, IFIT5, MRPL42, CTDSP1, LAMB2, ERF
